Organism: Saccharomyces cerevisiae S288C
Source: Saccharomyces Genome Database phenotype annotations

Genes whose perturbation gives this phenotype (1):
- ENA1 (Na(+)/Li(+)-exporting P-type ATPase ENA1): overexpression, classical genetics, integration of a single copy of S288C's functional ENA1 gene suppresses the ability of Σ1278b to inv PMID:40317084

Phenotype: invasive growth: absent (sodium chloride)
Parent terms: is a invasive growth: absent
